Calcium-dependent chloride channel anoctamin (ANO)
Therapeutic Target Database, successful target

Gene: ANO1
Synonyms: Tumoramplified and overexpressed sequence 2; Tumor-amplified and overexpressed sequence 2; Transmembrane protein 16A; TMEM16A; TAOS2; Oral cancer overexpressed protein 2; ORAOV2; Discovered on gastrointestinal stromal tumors protein 1; DOG1; Anoctamin1; Anoctamin-1
Function: Required for the normal functioning of the interstitial cells of Cajal (ICCs) which generate electrical pacemaker activity in gastrointestinal smooth muscles. Acts as a major contributor to basal and stimulated chloride conductance in airway epithelial cells and plays an important role in tracheal cartilage development. Calcium-activated chloride channel (CaCC) which plays a role in transepithelial anion transport and smooth muscle contraction.

Drugs by highest clinical status
Approved: Crofelemer (modulator); Benzbromarone (antagonist)
Investigative: DCDPC (blocker (channel blocker)); tannic acid (blocker (channel blocker)); Ins(3,4,5,6)P4 (blocker (channel blocker)); SITS (blocker (channel blocker)); 9-anthroic acid (blocker (channel blocker)); NPPB (blocker (channel blocker)); DIDS (blocker (channel blocker))
